Organism: Homo sapiens
Source: miEAA, GO Annotations indirect mature

microRNAs (198):
hsa-let-7b-5p hsa-miR-101-3p hsa-miR-103a-3p hsa-miR-106b-5p hsa-miR-107 hsa-miR-1199-5p hsa-miR-122b-5p hsa-miR-1237-3p hsa-miR-124-3p hsa-miR-1248 hsa-miR-1267 hsa-miR-1277-5p hsa-miR-128-3p hsa-miR-129-5p hsa-miR-1292-5p hsa-miR-1296-5p hsa-miR-1301-3p hsa-miR-1307-3p hsa-miR-130b-3p hsa-miR-137-3p hsa-miR-142-3p hsa-miR-145-5p hsa-miR-146b-3p hsa-miR-148b-3p hsa-miR-149-5p
hsa-miR-1537-3p hsa-miR-155-5p hsa-miR-15a-5p hsa-miR-15b-5p hsa-miR-16-5p hsa-miR-181a-5p hsa-miR-181b-5p hsa-miR-181c-5p hsa-miR-181d-5p hsa-miR-186-5p hsa-miR-18a-5p hsa-miR-190a-3p hsa-miR-1910-3p hsa-miR-195-5p hsa-miR-196a-5p hsa-miR-19a-5p hsa-miR-19b-1-5p hsa-miR-19b-2-5p hsa-miR-203a-3p hsa-miR-205-5p hsa-miR-208a-3p hsa-miR-208b-3p hsa-miR-20a-5p hsa-miR-21-5p hsa-miR-210-3p
hsa-miR-214-3p hsa-miR-221-3p hsa-miR-222-3p hsa-miR-23b-3p hsa-miR-25-3p hsa-miR-26a-5p hsa-miR-27a-3p hsa-miR-27b-3p hsa-miR-29a-3p hsa-miR-29c-5p hsa-miR-30a-5p hsa-miR-30b-5p hsa-miR-30c-5p hsa-miR-30d-5p hsa-miR-30e-5p hsa-miR-3148 hsa-miR-3163 hsa-miR-3173-5p hsa-miR-32-5p hsa-miR-320a-3p hsa-miR-335-5p hsa-miR-33a-3p hsa-miR-342-3p hsa-miR-34a-3p hsa-miR-34a-5p
hsa-miR-34c-5p hsa-miR-3529-5p hsa-miR-3606-3p hsa-miR-3616-5p hsa-miR-3617-3p hsa-miR-3619-5p hsa-miR-363-3p hsa-miR-367-3p hsa-miR-3692-3p hsa-miR-3714 hsa-miR-371a-5p hsa-miR-371b-5p hsa-miR-372-5p hsa-miR-373-5p hsa-miR-374a-5p hsa-miR-374b-3p hsa-miR-377-3p hsa-miR-377-5p hsa-miR-379-5p hsa-miR-382-3p hsa-miR-382-5p hsa-miR-3908 hsa-miR-3921 hsa-miR-3939 hsa-miR-3942-5p
hsa-miR-3973 hsa-miR-3978 hsa-miR-409-3p hsa-miR-410-3p hsa-miR-412-3p hsa-miR-424-5p hsa-miR-4264 hsa-miR-4282 hsa-miR-4289 hsa-miR-4291 hsa-miR-4303 hsa-miR-4328 hsa-miR-4451 hsa-miR-4468 hsa-miR-449a hsa-miR-449b-5p hsa-miR-4633-5p hsa-miR-4635 hsa-miR-4643 hsa-miR-4650-3p hsa-miR-4650-5p hsa-miR-4653-5p hsa-miR-466 hsa-miR-4670-3p hsa-miR-4690-5p
hsa-miR-4703-5p hsa-miR-4716-5p hsa-miR-4719 hsa-miR-4731-3p hsa-miR-4749-3p hsa-miR-4766-3p hsa-miR-4768-5p hsa-miR-4789-3p hsa-miR-4789-5p hsa-miR-4795-5p hsa-miR-4797-3p hsa-miR-4801 hsa-miR-483-3p hsa-miR-484 hsa-miR-487a-3p hsa-miR-487b-3p hsa-miR-491-3p hsa-miR-497-5p hsa-miR-5011-5p hsa-miR-5047 hsa-miR-510-3p hsa-miR-513a-3p hsa-miR-513c-3p hsa-miR-520g-3p hsa-miR-520h
hsa-miR-548an hsa-miR-548au-3p hsa-miR-548c-3p hsa-miR-548e-5p hsa-miR-550a-5p hsa-miR-5589-3p hsa-miR-561-3p hsa-miR-573 hsa-miR-593-5p hsa-miR-605-3p hsa-miR-605-5p hsa-miR-607 hsa-miR-6124 hsa-miR-615-3p hsa-miR-616-5p hsa-miR-6511a-5p hsa-miR-6736-3p hsa-miR-6744-5p hsa-miR-6751-3p hsa-miR-6757-3p hsa-miR-6780a-3p hsa-miR-6799-3p hsa-miR-6809-3p hsa-miR-6817-3p hsa-miR-6831-3p
hsa-miR-6832-5p hsa-miR-6833-3p hsa-miR-6838-5p hsa-miR-6868-3p hsa-miR-6873-3p hsa-miR-6892-3p hsa-miR-7-1-3p hsa-miR-7-2-3p hsa-miR-7110-3p hsa-miR-7156-3p hsa-miR-744-5p hsa-miR-761 hsa-miR-767-5p hsa-miR-7976 hsa-miR-8069 hsa-miR-8485 hsa-miR-874-3p hsa-miR-9-5p hsa-miR-922 hsa-miR-92a-3p hsa-miR-92b-3p hsa-miR-935 hsa-miR-95-5p

microRNA set: messenger ribonucleoprotein complex (GO:1990124)
